Therapeutic Target Database, successful target

Drugs by highest clinical status
Approved: Niflumic Acid (inhibitor); Celecoxib (inhibitor); Lumiracoxib (inhibitor); Nabumetone (inhibitor); Mefenamic acid (inhibitor); Rofecoxib (inhibitor); Phenylbutazone (inhibitor); Diflunisal (inhibitor); Tolmetin (inhibitor); Etoricoxib (inhibitor); Flurbiprofen (modulator); Meloxicam (inhibitor); Tenoxicam (inhibitor); Carprofen (inhibitor); Valdecoxib (inhibitor); Etodolac (inhibitor); Indomethacin (modulator); Tiaprofenic acid (inhibitor); Ketoprofen (inhibitor); FENBUFEN (inhibitor); Naproxen (inhibitor); Meclofenamate Sodium (modulator); Eicosapentaenoic acid/docosa-hexaenoic acid (inhibitor); Aminosalicylic Acid (modulator); Flufenamic Acid (inhibitor); Ibuprofen (inhibitor)
Phase 4: IMRECOXIB (inhibitor)
Preregistration: (S)-FLURBIPROFEN (inhibitor)
Phase 3: ThermoProfen (inhibitor); CG-100649 (inhibitor); Curcumin (inhibitor)
Phase 2/3: Darbufelone (modulator)
Phase 2: SC-75416 (inhibitor); CIMICOXIB (modulator); FK-3311 (modulator)
Phase 1: RWJ-67657 (inhibitor); CA102N
Patented: PMID29130358-Compound-LonimacranthoideVI (inhibitor); Carbamate derivative 2 (inhibitor)
Withdrawn from market: INDOPROFEN (inhibitor)
Discontinued in Phase 3: GW-406381 (inhibitor); PRINOMIDE TROMETHAMINE (inhibitor); PMI-001 (inhibitor)
Discontinued in Phase 2: RQ-00317076 (inhibitor); S-2474 (inhibitor); GSK-644784 (inhibitor); Apricoxib (inhibitor); Tilmacoxib (inhibitor); CRx-401 (inhibitor); TEBUFELONE (inhibitor); R-ketoprofen (inhibitor)
Discontinued in Phase 1: SC-57666 (inhibitor); E-6087 (inhibitor); DUP 697 (inhibitor); GR-253035 (modulator)
Terminated: RPR 200765A (inhibitor); ON-09300 (modulator); SC-236 (inhibitor); L-745337 (modulator); Flosulide (modulator); SC-58125 (inhibitor); NS398 (inhibitor); L-768277 (modulator); S-33516 (inhibitor); FR-123826 (inhibitor); NMI-150 (inhibitor); ATLIPROFEN METHYL ESTER (modulator); RWJ-63556 (modulator); SC-58451 (inhibitor); Nimesulide (inhibitor); SB 203580 (inhibitor)
Investigative: 3-Bromo-2'-hydroxy-4-methoxychalcone (inhibitor); 1-(4-(methylsulfonyl)phenyl)-1H-pyrrole (inhibitor); DFU (inhibitor); Firocoxib (inhibitor); 4-(3-methoxy-benzylideneamino)-benzenesulfonamide (inhibitor); (E)-4-(2-(furan-2-yl)vinyl)benzenesulfonamide (inhibitor); Prostaglandin G2 (inhibitor); (E)-4-(2-(thiophen-2-yl)vinyl)benzenesulfonamide (inhibitor); Nectamazin C (inhibitor); 4-(4-nitro-benzylideneamino)-benzenesulfonamide (inhibitor); C-myb (regulator (upregulator)); L-761000 (inhibitor); (E)-3-(4-(methylsulfonyl)styryl)thiophene (inhibitor); Bimetopyrole (inhibitor); NSC-27236 (inhibitor); 4-benzyloxy-2'-hydroxychalcone (inhibitor); 1-(2-hydroxyphenyl)-3-p-tolylprop-2-en-1-one (inhibitor); 4-amino-N-(4-iodophenyl)benzenesulfonamide (inhibitor); 5-thia-8,11,14,17-eicosatetraenoic acid (inhibitor); 1-(4-(methylsulfonyl)phenyl)-1H-indole (inhibitor); CLEMATOMANDSHURICA SAPONIN A (inhibitor); 4-(4-methoxy-benzylideneamino)-benzenesulfonamide (inhibitor); (E)-2-(4-(methylsulfonyl)styryl)thiophene (inhibitor); SB 239063 (inhibitor); 4-phenyliminomethyl-benzenesulfonamide (inhibitor); SC-558 (inhibitor); 2,4-dimethoxy-2'-hydroxychalcone (inhibitor); GW-637185X (inhibitor); 4-(4-methyl-benzylideneamino)-benzenesulfonamide (inhibitor); 3,4-dihydroxyxanthone (inhibitor); 2-(4-(methylsulfonyl)phenyl)pyridine (inhibitor); 4-(3-hydroxy-benzylideneamino)-benzenesulfonamide (inhibitor); 4-fluoro-N-(4-(methylsulfonyl)phenyl)aniline (inhibitor); 4-(3-nitro-benzylideneamino)-benzenesulfonamide (inhibitor); 1,3-bis(nitrooxy)propan-2-yl 2-acetoxybenzoate (inhibitor); CR-4174 (inhibitor); 2,3-dimethoxy-2'-hydroxychalcone (inhibitor); NEOLIGNAN 9-NOR-7,8-DEHYDRO-ISOLICARIN B (inhibitor); (E)-4-(2-(thiophen-3-yl)vinyl)benzenesulfonamide (inhibitor); XGP-110 (inhibitor); 2,4'-Dimethoxy-5,3'-dipropyl-biphenyl (inhibitor); 5-methoxy-2-(4-(methylsulfonyl)phenyl)-1H-indole (inhibitor); 3-benzyloxy-4-methoxy-2'-hydroxychalcone (inhibitor); 2'-hydroxy-3,4,5-trimethoxychalcone (inhibitor); L-748780 (inhibitor); Furan-3-yl(4-(methylsulfonyl)phenyl)methanone (inhibitor); LM-4108 (inhibitor); 2,6-dihydroxy-1,7-dimethoxyxanthone (inhibitor); 2'-Hydroxychalcone (inhibitor); 4-(4-methyl-phenyliminomethyl)-benzenesulfonamide (inhibitor); TENOSAL (inhibitor); 6,7'-oxybis(2-phenyl-4H-chromen-4-one) (inhibitor); 3,4-dibenzyloxy-2'-hydroxychalcone (inhibitor); (E)-2-(4-(methylsulfonyl)styryl)furan (inhibitor); Fluoro loxoprofen (inhibitor); OCOPHYLLALS A (inhibitor); 2-(4-(methylsulfonyl)phenyl)-3-phenylquinoline (inhibitor); 8alpha,19-dihydroxylabd-13 E-en-15-oic acid (inhibitor); 4-(4-fluoro-benzylideneamino)-benzenesulfonamide (inhibitor); CX-9051 (inhibitor)
Investigative: Ocophyllals b (inhibitor); Silicon-modified indomethacin (inhibitor); 4-(4-fluoro-phenyliminomethyl)-benzenesulfonamide (inhibitor); PAC-10649 (inhibitor); 4-((4-methoxyphenyl)diazenyl)benzenesulfonamide (inhibitor); CLEMATOMANDSHURICA SAPONIN B (inhibitor); Prifelone (inhibitor); Wogonin (inhibitor); 2-(p-Methylsulfonylbenzoyl)furan (inhibitor); 4,5-Bis(4-chlorophenyl)isothiazole (inhibitor); N-(3-(phenylthio)pyridin-4-yl)methanesulfonamide (inhibitor); 2-(2,3,4-trimethoxyphenyl)-1H-indene (inhibitor); 4-amino-N-(4-chlorophenyl)benzenesulfonamide (inhibitor); 2-(N-(2-Ffuorophenyl)pyrrol-3-yl) acetic acid (inhibitor); 4-(4-hydroxy-benzylideneamino)-benzenesulfonamide (inhibitor); Nitroflurbiprofen (modulator); 5-Methyl-3,4-diphenyl-isoxazole (inhibitor); N-(3-phenylamino-4-pyridinyl)methanesulfonamide (inhibitor); 5-Ethyl-3,4-diphenyl-isoxazole (inhibitor); 5-Phenyl-pentanoic acid benzyl-hydroxy-amide (inhibitor); 5-(4-Methoxyphenyl)-4-p-tolyl-1,2-selenazole (inhibitor); 2-(N-(2-fluorophenyl)pyrrol-2-yl) acetic acid (inhibitor); Microxine (inhibitor); 5-(4-Chlorophenyl)-4-p-tolyl-1,2-selenazole (inhibitor); 3-(4-Methanesulfonyl-phenyl)-1-phenyl-propynone (inhibitor); 4-(4-Chlorophenyl)-5-p-tolyl-1,2-selenazole (inhibitor); (R)-2-(4-Isobutyl-phenyl)-N-phenyl-propionamide (inhibitor); N-(3-phenoxy-4-pyridinyl)ethanesulfonamide (inhibitor); Resveratrol Potassium3-Sulfate (inhibitor); 4,5-Bis(4-methoxyphenyl)-1,2-selenazole (inhibitor); (Z)-2'-des-methyl sulindac sulfide (inhibitor); 4,5-Bis(4-chlorophenyl)-1,2-selenazole (inhibitor); 4,5-Bis(4-methoxyphenyl)isothiazole (inhibitor); (11H-Dibenzo[b,e][1,4]dioxepin-8-yl)-acetic acid (inhibitor); N-(1H-indazol-5-yl)acetamide (inhibitor); 1-(4-(methylsulfonyl)phenyl)-3-phenylurea (inhibitor); (11H-Dibenzo[b,e][1,4]dioxepin-2-yl)-acetic acid (inhibitor); 1,2-dihydro-3-(2,3,4-trimethoxyphenyl)naphthalene (inhibitor); THIOCTIC ACID (inhibitor); 4-(benzylideneamino)benzenesulfonamide (inhibitor); Primary alcohol metabolite of celecoxib (inhibitor); 1-(4-(methylsulfonyl)phenyl)-3-p-tolylurea (inhibitor); Oxametacin (inhibitor); 2-(2-(2,6-dimethylphenylamino)phenyl)acetic acid (inhibitor); 1-(4-aminosulfonylphenyl)-2-(2-pyridyl)acetylene (inhibitor); 4,5-Bis(4-methoxyphenyl)-3H-1,2-dithiol-3-one (inhibitor); (11H-Dibenzo[b,e][1,4]dioxepin-7-yl)-acetic acid (inhibitor); 3 beta-O-acetyloleanolic acid (inhibitor); 2,4'-Dimethoxy-5,3'-di-(2-propenyl)-biphenyl (inhibitor); METHYLHONOKIOL (inhibitor); HONOKIOL (inhibitor); Resveratrol Potassium4,-Sulfate (inhibitor); 5-(2-Imidazol-1-yl-ethyl)-7,8-dihydro-quinoline (inhibitor); 2-Phenethyl-1,2-dihydro-indazol-3-one (inhibitor); alpha-linolenic acid (inhibitor); 2-Benzyl-1,2-dihydro-indazol-3-one (inhibitor); 2-(3-Phenyl-propyl)-1,2-dihydro-indazol-3-one (inhibitor); PHENIDONE (inhibitor); 5,3'-Dipropyl-biphenyl-2,4'-diol (inhibitor); 2-Phenyl-1,2-dihydro-indazol-3-one (inhibitor)
Investigative: 2-Furan-2-ylmethyl-1,2-dihydro-indazol-3-one (inhibitor); 2-Methyl-1,2-dihydro-indazol-3-one (inhibitor); Oxindole 94 (inhibitor); 2-Naphthalen-2-ylmethyl-1,2-dihydro-indazol-3-one (inhibitor); Heme (inhibitor); B-Octylglucoside (inhibitor)

Function: Converts arachidonate to prostaglandin H2 (PGH2), a committed step in prostanoid synthesis. Constitutively expressed in some tissues in physiological conditions, such as the endothelium, kidney and brain, and in pathological conditions, such as in cancer. PTGS2 is responsible for production of inflammatory prostaglandins. Up-regulation of PTGS2 is also associated with increased cell adhesion, phenotypic changes, resistance to apoptosis and tumor angiogenesis. In cancer cells, PTGS2 is a key step in the production of prostaglandin E2 (PGE2), which plays important roles in modulating motility, proliferation and resistance to apoptosis. During neuroinflammation, plays a role in neuronal secretion of specialized preresolving mediators (SPMs), especially 15-R-lipoxin A4, that regulates phagocytic microglia (By similarity).
EC number: EC 1.14.99.1
Class: Paired donor oxygen oxidoreductase
Synonyms: Prostaglandin-endoperoxide synthase 2; Prostaglandin H2 synthase 2; PHS II; PGHS-2; PGH synthase 2; Cyclooxygenase-2; COX2; COX-2
Gene: PTGS2
Target: Prostaglandin G/H synthase 2 (COX-2)
